GO term: smooth muscle cell differentiation
Species: Canis lupus familiaris
Database: Gene Ontology annotations
Description: The process in which a relatively unspecialized cell acquires specialized features of a smooth muscle cell; smooth muscle lacks transverse striations in its constituent fibers and are almost always involuntary.
Identifier: GO:0051145
Synonyms: nonstriated muscle cell differentiation
Parent terms: is a muscle cell differentiation
Child terms with annotated genes: enteric smooth muscle cell differentiation (1); vascular associated smooth muscle cell differentiation (9)
Aspect: biological process
Evidence codes: IBA biological aspect of ancestor; IEA electronic annotation

Genes annotated directly (5):
- GATA6 (GATA binding protein 6): involved in, IEA
- MYOCD (myocardin): involved in, IBA; IEA
- MRTFA (myocardin related transcription factor A): involved in, IEA
- MRTFB (myocardin related transcription factor B): involved in, IBA; IEA
- TMEM204 (transmembrane protein 204): involved in, IEA

Further genes annotated to more specific terms (8):
- EDNRA (endothelin receptor type A)
- EDNRB (endothelin receptor type B)
- EFEMP2 (EGF containing fibulin extracellular matrix protein 2)
- ENG (endoglin)
- HEY2 (hes related family bHLH transcription factor with YRPW motif 2)
- MESP1 (mesoderm posterior bHLH transcription factor 1)
- NOTCH1 (notch receptor 1)
- QKI (QKI, KH domain containing RNA binding)
